GO term: phosphatidylinositol-3,5-bisphosphate binding
Species: Drosophila melanogaster
Database: Gene Ontology annotations
Description: Binding to phosphatidylinositol-3,5-bisphosphate, a derivative of phosphatidylinositol in which the inositol ring is phosphorylated at the 3' and 5' positions.
Identifier: GO:0080025
Synonyms: PtdIns(3,5)P2 binding
Parent terms: is a phosphatidylinositol phosphate binding; is a phosphatidylinositol bisphosphate binding
Aspect: molecular function
Evidence codes: IBA biological aspect of ancestor; IDA direct assay; IMP mutant phenotype

Genes annotated directly (3):
- CG42638 (uncharacterized protein): enables, IDA PMID:24375408
- Trpml (Transient receptor potential cation channel, mucolipin): enables, IDA PMID:24375408
- snz (snazarus): enables, IMP PMID:31422916

Genes annotated directly: enables, IBA (4):
- Atg18a (Autophagy-related 18a)
- Atg18b (Autophagy-related 18b)
- CG11975 (uncharacterized protein)
- CG15822 (uncharacterized protein)
